Hypoxia
Homo sapiens, Harmonizome dataset DisGeNET Gene-Phenotype Associations

reduced oxygenation of body tissues resulting in the decreased pressure of this component of body gases; commonly due to hypoxemia (Mammalian Phenotype Ontology, MP_0005039)

Link: https://www.disgenet.org/browser/0/1/0/C0242184
Set type: phenotype
Association: gene-phenotype associations curated from genetic association studies
Measurement: genetic association by data aggregation from genome-wide association and other genetic association studies

Genes (59):
ACADVL, PGF, POMC, GRIN2B, NME1, ALDH1L1, OXTR, CS, ESD, NPPA, HP, MME, ATP5F1B, CA9, ADK, CCL2, NPPC, MPO, TKT, ASL, ASS1, CTRB1, HSF1, ATF4, APOA1,
MB, ACTB, SOD2, HTR2A, NOS1, NAP1L4, GAPDH, CASP3, SOD1, KDM3A, DGKZ, CASR, CPA2, NAP1L1, NOS3, ITPR1, BDNF, SLC6A4, PLAT, ALDOB, HSPD1, RPS14, SARDH, PCK2, TFPI,
EGR1, STAT5B, AHCY, PDYN, RAD51, GNAS, ATP5F1A, SERPINF1, RPS2
